Vespertilio sinensis: curated Gene Ontology annotations
Source: UniProt-GOA
Evidence codes: ISS sequence or structural similarity

mitochondrial inner membrane (cellular component, GO:0005743)
- MT-CYB (Cytochrome b): located in, ISS
